# Hyperaldosteronism

Organism: Homo sapiens
Source: Enrichr library GeDiPNet 2023
Set type: genes associated with a disease
Resource: http://gedipnet.bicnirrh.res.in/

Genes (26):
- SLC12A1 (solute carrier family 12 member 1)
- ATP1A1 (ATPase Na+/K+ transporting subunit alpha 1)
- CYP11A1 (cytochrome P450 family 11 subfamily A member 1)
- OCRL (OCRL inositol polyphosphate-5-phosphatase)
- KCNJ10 (potassium inwardly rectifying channel subfamily J member 10)
- CYP17A1 (cytochrome P450 family 17 subfamily A member 1)
- SCNN1G (sodium channel epithelial 1 subunit gamma)
- CYP11B2 (cytochrome P450 family 11 subfamily B member 2)
- SCNN1B (sodium channel epithelial 1 subunit beta)
- CTNNB1 (catenin beta 1)
- CLCNKB (chloride voltage-gated channel Kb)
- BSND (barttin CLCNK type accessory subunit beta)
- FAM131A (family with sequence similarity 131 member A)
- CACNA1D (calcium voltage-gated channel subunit alpha1 D)
- ATP2B3 (ATPase plasma membrane Ca2+ transporting 3)
- TP53 (tumor protein p53)
- SCNN1A (sodium channel epithelial 1 subunit alpha)
- KCNJ5 (potassium inwardly rectifying channel subfamily J member 5)
- NR3C2 (nuclear receptor subfamily 3 group C member 2)
- CACNA1H (calcium voltage-gated channel subunit alpha1 H)
- CLCN2 (chloride voltage-gated channel 2)
- GML (glycosylphosphatidylinositol anchored molecule like)
- CLCNKA (chloride voltage-gated channel Ka)
- KCNJ1 (potassium inwardly rectifying channel subfamily J member 1)
- CYP11B1 (cytochrome P450 family 11 subfamily B member 1)
- SLC26A3 (solute carrier family 26 member 3)
